Organism: Mus musculus
Source: miEAA, GO Annotations indirect mature

microRNAs (4):
- mmu-miR-344b-3p
- mmu-miR-425-5p
- mmu-miR-5098
- mmu-miR-9-5p

microRNA set: nuclear matrix anchoring at nuclear membrane (GO:0090292)
